Gene set: HP_COLORECTAL_POLYPOSIS
Species: Homo sapiens
Database: MSigDB 2026.2.Hs, Human Phenotype Ontology
Description: Colorectal polyposis. Multiple abnormal growths that arise from the lining of the large intestine (colon or rectum) and protrude into the intestinal lumen. []
Exact source: HP:0200063

Members (17):
MSH3, RNF43, CHEK2, AXIN2, GREM1, BMPR1A, KEAP1, TP53, MUTYH, ALK, APC, POLD1, CDKN2A, MDM2, PTEN, DICER1, POLE
